respiratory system development
Mus musculus, miEAA, miRPathDB GO Biological process mature

microRNAs (3):
- mmu-miR-141-3p
- mmu-miR-200a-3p
- mmu-miR-211-5p
